Relations of Homo sapiens GPR26 in curated interaction databases, through Pathway Commons

GPR26 interacts with HTR1A (BIND/BioGRID/HPRD) [PMID 11854302].
GPR26 is in a complex with HTR1A (CORUM) [PMID 11854302].